GO term: tri-(feruloyl or hydroxyferuloyl) spermidine meta-hydroxylase activity
Species: Arabidopsis thaliana
Database: Gene Ontology annotations
Description: Catalysis of the meta-hydroxylation of any of the three phenolic rings on triferuloyl spermidine or any of its mono- or di-(hydroxyferuloyl)-spermidine derivatives.
Identifier: GO:0072532
Parent terms: is a oxidoreductase activity, acting on paired donors, with incorporation or reduction of molecular oxygen, NAD(P)H as one donor, and incorporation of one atom of oxygen
Child terms with annotated genes: triferuloylspermidine meta-hydroxylase activity (1); diferuloyl mono-(hydroxyferuloyl) spermidine meta-hydroxylase activity (1); monoferuloyl di-(hydroxyferuloyl) spermidine meta-hydroxylase activity (1)
Aspect: molecular function
Evidence codes: IDA direct assay

Genes annotated directly (1):
- CYP98A8 (cytochrome P450, family 98, subfamily A, polypeptide 8): enables, IDA PMID:19779199
